# glycosphingolipid catabolic process

Organism: Canis lupus familiaris
Source: Gene Ontology annotations
Aspect: biological process
Evidence codes: IEA electronic annotation

The chemical reactions and pathways resulting in the breakdown of glycosphingolipid, a compound with residues of sphingoid and at least one monosaccharide.

Genes annotated directly (1):
- GLA (galactosidase alpha): involved in, IEA

Further genes annotated to more specific terms (12):
NEU3 HEXA GBA3 NEU2 GLB1 GBA2 GBA1 HEXB NEU1 GALC GM2A NEU4

Identifier: GO:0046479
Synonyms: glycosphingolipid breakdown; glycosphingolipid catabolism; glycosphingolipid degradation
Parent terms: is a glycosphingolipid metabolic process; is a glycolipid catabolic process; is a sphingolipid catabolic process
Child terms with annotated genes: ganglioside catabolic process (8); glycosylceramide catabolic process (4)
